Gene set: (S)-Methylmalonic acid semialdehyde
Species: Homo sapiens
Database: Harmonizome dataset HMDB Metabolites of Enzymes
Link: http://www.hmdb.ca/metabolites/HMDB02217
Set type: metabolite
Association: protein-metabolite associations by manual literature curation
Measurement: association by literature curation

Genes (14):
ALDH7A1, ALDH2, ALDH6A1, ALDH1B1, HSD17B4, AOX1, ALDH1A3, ABAT, HIBADH, HADH, EHHADH, ALDH3A2, HSD17B10, ALDH9A1
